Microalbumin in urine 30500 raw
Homo sapiens, Enrichr library UK Biobank GWAS v1

Set type: genes mapped to variants associated with a trait
Resource: https://www.ukbiobank.ac.uk/tag/gwas/

Genes (1570):
RGS6, PCDH18, PITPNC1, MAST4, SEMA3D, PDIA3, XDH, TLE4, AMPD1, IGFBP3, FAM76B, LIN28B, RSPO2, CDC42EP3, ROBO2, CCSER2, LDLR, NALCN, TAF15, HS1BP3, CACNA2D3, CWC15, GASK1B, TNPO3, USF3,
AUTS2, CPLX4, PIK3CB, LMO1, SYT13, EEFSEC, BMP7, OSBPL3, HABP2, ABL1, TMEM247, STARD3NL, FAT3, SGO1, CEP162, DPRX, PAX5, USP22, CMPK2, LINC02898, GALNT1, MEF2C, PIGO, TAX1BP1, SUPT20H,
KIF2B, SYN3, RNF32-DT, SLC10A2, SLC6A15, MATN2, CALCR, GALNTL6, GM2A, ZNF618, GSKIP, TLX1, GABBR2, PDC, CCDC25, SULT1C2, NDST4, HNRNPH1, MAST1, ARHGAP24, HTR1B, MRPS6, RBPMS, RREB1, CNTNAP2,
KLHL1, ZNF557, TENM4, MINAR1, IGSF1, CCDC59, RNF13, XRRA1, INHBA, SLC10A7, ELOVL6, STK39, SDR42E2, TSPAN9, GNG2, BBOF1, RNLS, ZNF28, MIPOL1, SNX16, CD59, PRDM16, ALG2, MRPL27, PLCB1,
SMIM14, CYLD, MYRIP, CTNNA2, GHITM, SST, TFPI, ADPGK, KCTD8, FRMD4A, SLC39A10, MACROH2A1, MYO3B, CERS3, GPR75-ASB3, TMEM18, MIB1, EMP3, ADAM28, BANP, FHIT, KCNK2, GNG4, SERPINB2, KCNC2,
SACS, UGT1A9, KIF20B, NXPH1, TM4SF20, EYA4, ITGA6, FNDC1, TGM4, GJA1, SLC8A1, SMTNL2, NRP2, SYT1, MBNL2, METTL15, WNT9A, RBM43, THSD7B, GFPT2, NPY, VIPR1, LINC02906, CMTM8, DLGAP1,
POT1, HMGB1, MAP2K1, TMEM38B, TRIQK, POFUT2, PTPRU, MAGED4, TOM1L1, NFATC1, PDK4, PSAT1, NRIP1, ADCY9, TBX5, ADGRL3, SF1, VSTM2A, FCHO2, TMEFF2, GASK1A, ZHX3, JARID2, CITED2, OTOGL,
SLITRK6, MAOA, ABCG8, CDH9, ZNF850, ADGRL4, PRRC1, ANXA6, GOLM1, DCPH1, ABR, DIRC3, LHFPL3, SIM2, NOL9, GALC, LRP1B, MAT2B, MSI2, HSPA13, TET1, ANAPC16, NUP210, FSHR, GLUL,
SEL1L, CDK2AP1, PKP2, KSR2, CLMN, ZCCHC14, COG6, FKBP1C, FGF9, BNC2, COL27A1, JAM2, FUNDC1, SALL4, RBMS3, RASD2, ITPR2, SUN1, NXF5, KIAA1671, SYMPK, PRKD1, PDZRN3, LPAR1, KCND3,
ATRNL1, MAPK8, BIRC6, FBXO8, YEATS2, AUH, HMHB1, PLS3, TSPAN15, PLXNA2, TPK1, STK40, THSD7A, SSTR1, TBX15, GPC6, HTR1A, CASP5, SLC44A5, HS3ST3A1, EPHA3, GRK3, CAMLG, GSDMC, TNK2,
PITRM1, SATB1, SPOCK1, IRF2, GUCY1A1, GCFC2, PTPRZ1, SUGCT, UGP2, EFCAB3, CTNNA1, C5orf46, CBX7, OPCML, POM121L12, TLR8, YTHDC2, RGL4, DENND1C, THEMIS, SASH1, PLCL2, GJB3, CDH8, CPN2,
SAMD3, DSCAM, SMIM17, HOXD1, SYNPR, KRABD4, GPC3, PPFIA1, LDLRAD3, LINGO1, ZNF385D, ACSM3, ADAMTSL1, XBP1, LRRC7, GLUD2, RUFY4, CDH4, TK2, GTSF1L, S100PBP, EML4, C1QL2, DPH6, ZNF112,
AMER3, UNC79, KLF5, KLHL2, SLC5A9, NYAP2, LIMCH1, IGFN1, SLITRK1, AFF2, CBLN4, IL15, CENPI, ZNF621, DBT, SSPN, EIF3L, DACH2, ZNF536, ZNF335, TSC22D2, PTN, NEBL, IZUMO1R, SPACA9,
LTBP2, NFIB, TBL1X, GABRA5, NSRP1, CHRM5, CERS6, BCAS1, ZNF208, WIPF3, ADH6, OIT3, ELAVL2, PPFIA2, SORCS3, KCNH8, KIF7, SCN8A, ATP10B, ZNF729, STON1-GTF2A1L, TREML1, CA10, CD209, UBQLN2,
ZNF385B, OGFRL1, TCF4, PSD3, CADM2, AGMO, SLC9A9, CLCNKA, FMR1, OSTF1, LCORL, UQCC1, FAM181B, CHURC1-FNTB, TTC28, SIPA1L2, BMP2, SLC6A17, CHIC1, CDC42BPA, ZNF487, RPS6KA3, RNF11, CHL1, MB,
CLINT1, ZIC3, SREK1, EOMES, CCDC138, LINC01550, GALNT13, TLE1, ELFN1, FRG2C, RBP7, IL17A, HRH4, ETNK1, TECRL, PCDH7, DCAF8L2, CCDC50, MET, C17orf67, ZHX2, TBXAS1, GLIS1, GMDS, LINC03124,
ARHGAP28, RSPO3, PDGFC, CARS2, DOCK10, PPIAL4A, CACNA1E, LRATD2, CDHR3, TTLL7, DUSP10, STK24, TMEM31, SLC22A17, TNFSF13B, PRSS23, IDS, TEX9, IKZF2, MARCKS, COX16, PCNT, ARHGAP35, CFAP20DC, DNMBP,
PREX1, PDXDC1, FOXP2, SUSD6, GRM5, NELL1, LMF1, RFC3, PIWIL2, TMPRSS15, DCAKD, SHOX2, PPM1D, ICE1, PRRG1, VOPP1, TAC1, COBLL1, SKOR2, HDAC4, HACD2, MUC2, OXSR1, DNAJC3, LARP7,
PTCHD3, KCNK13, PRRX1, SLC39A11, SEPTIN14, CDH11, IL17RA, RAB6C, SLC35F1, COL25A1, CNTNAP3, PDCD6IP, PTPRO, GLB1L3, ID2, TMEM182, CDH20, LPL, SCN1A, LINC02912, CDYL2, GPR50, PRSS3, BUD13, ABCA1,
MYO9A, EXOC4, CTNNA3, PTPRK, LARP4B, OOSP1, CPXCR1, CIC, PPFIA4, ACSBG2, LPP, RBM19, KLHL42, F11, TIAM2, TMEM174, CD109, NRSN1, WASF3, LRFN5, RPEL1, TEK, CYRIA, ARHGAP6, LAMC2,
DHFR, MINDY3, BMP2K, GTSCR1, TRIM36, GPR26, NR1D2, ROS1, TBC1D32, KDR, PRKCE, MID1, SETBP1, XPR1, ENOX1, EDNRB, ZFHX4, SCIN, SUCLA2, CSMD1, DMRTA1, MED4, PTGFRN, CD200R1L, DNAJC27,
NPEPPS, SNAP25, BASP1, WWOX, NDUFC2, OPRM1, GXYLT2, QNG1, FBN2, CFAP44, NAT1, PDK3, UVRAG, GUCA2B, GATAD2A, DPT, CNOT6L, UTP4, THSD4, DPF3, CLCN3, MBNL1, ADAMTSL3, STXBP6, CELF4,
MMD2, PKD2, SPIRE1, FAM135A, CTIF, ACTBL2, FNDC3A, UBE4B, ELAVL1, EXOC1, ZNF395, PTPRN2, ERBB4, RXFP1, MTMR7, KHDRBS3, TDRD15, P2RY14, ODAD2, ADARB2, CLPP, DENND2B, BTD, PTPRG, XYLT1,
ZNF556, FAT4, RIT2, PODXL, PTCHD4, SOX7, RBFOX1, DLGAP4, SORCS1, LECT2, MN1, UBE2E3, TUBA3C, RWDD4, TPRG1, AGTR2, UIMC1, DMAC2L, NAP1L5, SATB2, DLG5, RASSF5, DNAJC18, TFB1M, PCDH8,
PLCH1, NKAIN2, MREG, DACT2, UTRN, HFM1, ZEB2, ZFHX3, TEX13A, TENM2, LTBP4, SHC2, WDR47, ELL, FRAS1, RTN4RL1, RAPGEF2, MNAT1, RTN4, IRF2BP2, DCDC2C, SRFBP1, DMD, PPP1R3C, C1QA,
PPM1E, CPM, ST3GAL1, KALRN, IL5RA, PPARGC1A, TNFSF18, PYM1, APBA3, SELENOP, ZNF365, IFRD1, OSTC, VDR, MAGEF1, HSBP1, F11R, GCLC, MANEA, ANKS1B, SYTL4, FAM177B, BRINP1, RAP1GAP2, WDFY1,
RALGAPA2, TOPAZ1, VPS13A, HNF4G, ATP8B4, SLFN5, ATP6V1G1, PRKCQ, KCNMB2, PRTG, PBX1, SUPT16H, ZNF157, MTRNR2L9, CASZ1, DTWD2, DIPK2A, OTOL1, HS3ST4, MAPKAP1, SLITRK5, HPDL, CADM1, KIT, RHOBTB1,
PEPD, TMTC1, GRIK2, THRB, PLCE1, RAB40A, ATP8A1, STRBP, LARGE1, SPATA18, ZNF608, SLC1A1, RGS18, ENOX2, SYDE2, CYP7B1, PTPRD, CGRRF1, C3orf80, VGLL3, DLEU1, FSTL1, NTRK2, HS6ST1, NEGR1,
SNCA, ITPA, GULP1, CLDN3, SPOCK3, PLGRKT, POLR1F, YTHDF3, COL11A1, NLRP9, HHIP, RAD23B, NSD2, RPS25, AKAP13, CDC42BPB, TYW1, DKK1, SAMD12, ZNF644, MEIS1, EP400, DCAF12L1, KLF2, ITLN2,
PLPP4, EHMT1, ALK, LPIN1, TRPC6, PCDH9, TTL, PJA2, IQCJ-SCHIP1, C6orf118, POU1F1, PLEKHG1, DAPP1, PPHLN1, ST8SIA6, PLXNA4, PCSK1, GNB1, DIPK1B, ZMIZ2, SEPTIN9, DDHD1, ZNF521, SLC28A1, SOX9,
MAP2K6, GRM8, SLC46A3, SPTB, LY86, GJA9, CCDC178, CCDC42, GDPD4, FAM227A, DMAC1, FERMT1, EPHA7, KCNIP1, BOD1, ANKRD13C-DT, ROR2, TMEM229A, GARIN6, ITSN2, ACTL7B, IRX2, SHANK2, PCDH17, IGF2BP2,
SH3GL2, NAGA, KCNQ5, HDGFL1, PARD3B, LINC01465, PRDM5, MTRNR2L12, VTI1A, B3GNT7, PTPRM, MYO10, PTK2, SYT6, SH3BGRL, ZXDA, ARL4A, TRERF1, ARID1B, SGCZ, PTPDC1, ERO1A, ARK2N, ADGRA3, MAST2,
TAFA2, GBE1, NCAM2, IER5L, NTF3, BNIP3L, ACTRT1, TBL1XR1, ZNF442, ACAN, PDE4D, CAMKMT, CCSER1, ATRX, ZFP2, ANKH, RNF180, DNAH5, MAD2L1, SPRY2, PWWP3B, SPSB1, BRINP3, EBF1, TLCD4-RWDD3,
BSND, CCL24, TMEM178B, ZNF558, ABTB3, PELO, DPP6, SPP2, GJA5, FN3KRP, RPS29, SKA1, SP3, LRRN1, SEMA5A, ERCC4, CUZD1, TSLIG3A, NTRK3, TBX20, UBL3, MCC, LMBRD1, SELP, NAMPTP1,
PYDC2, RPTOR, CD93, APBB1IP, ULK4, TMEM114, CLEC12A, GFRA2, RAE1, IGF1, FBRSL1, POLQ, RAP1GDS1, PUM3, PGPEP1L, CALN1, VTA1, CACNA1A, LGR4, TTC39B, NRP1, ZNF430, DLG2, RFTN1, NEURL1B,
AGXT, NCOA2, TLE2, CETN3, MACROD2, IRAK3, DOK6, CCER1, BHMT2, PLAAT1, ARAP2, RESF1, KCNH7, TMEM255B, SPHKAP, LUZP2, XKR6, NRXN3, TINAG, PABPC4L, KCNU1, EGFR, IPO11, NAP1L3, SLC25A46,
ZNF106, PTGFR, RMDN2, CDC73, RPS6KA2, SPINT2, TSPAN18, CSNK1D, PTGER4, ZDHHC9, DNAH12, DRD5, ARRDC4, BTBD3, NUF2, RPS6KC1, NOVA1, CLPB, ADAM12, INVS, ARHGAP15, XXYLT1, SEMA6A, NME1, CRISPLD2,
RARB, UGT3A2, TNFRSF11A, AGBL1, G2E3, PAFAH1B2, LRP2BP, CDON, PCDHB5, DDX18, SAMD15, GNAQ, TSHZ3, ARPP21, C19orf12, LSM3, ST3GAL6, ATP2B3, SNX13, CACNA1D, RND3, IRX1, LMX1A, G3BP1, KCTD15,
MEGF9, TAS2R16, EPPK1, HSPH1, RORA, CASP12, NRG3, LINC01549, NEK10, KCNN2, TIMP4, TMEM132C, SERPINA4, GGTLC1, CASK, ATF3, RIPK2, GKAP1, SSBP2, PLXDC2, ZIC4, LRIF1, KAT2B, BIVM, MTMR8,
COX7C, RCHY1, MCTP2, MAP1LC3C, OSR1, INSIG1, GABRB1, SMG7, PHLPP1, PID1, ADGRL2, UBE3D, SOX2, SPIDR, SYK, GATA3, OR10J3, FBXL17, ASPH, NCAM1, ADAMTS20, ALDH8A1, MSH3, PEAK3, PELI2,
IGFBP7, PPL, CLDN11, CA1, NT5C1B, NUP133, FMNL2, SCG2, CRABP1, FMN2, ADCY2, SKAP2, SPMAP2L, PTPRT, NTM, ALDH3B2, RPL38, SPRY1, SLC1A4, HOXC13, TRMT9B, KCTD16, ANKRD6, HS3ST1, KIF6,
KCNA4, ZPLD1, FZD8, NAV3, HES1, ARL4C, GLRA3, XPNPEP2, ZNF438, GUCY1A2, KITLG, TMEM150C, TRPC5, PROK2, ARG1, KCNA6, TRIM61, LRRC3B, LRRIQ3, ERICH1, KDM4C, PLCB4, HGF, SRRM4, NFKBIE,
BLNK, MGMT, FBLN1, ITM2A, TRIB1, NOAZFP, FRMPD4, NIBAN1, HS3ST3B1, POU3F3, TMOD2, ERN1, RAB44, VPREB1, SECISBP2L, RUBCN, WSB1, TAFA1, CPPED1, TCERG1L, BAZ2B, PHC3, TNFRSF10D, CAPN2, FASLG,
IRX5, KLHL29, PRDM2, TNFRSF21, COL12A1, DEPTOR, DENND1B, ZNF664, PTGR3, BMPER, FGF13, PDE1C, GRIP1, TASOR2, TGM2, PLAU, KCNJ2, CACNB2, TBC1D20, CBLN3, RYR2, CLEC4F, MSR1, BLID, BACE2,
AHCTF1, GEMIN8, CCDC85A, RPH3A, SHTN1, FGF14, STAT4, SMYD3, IGSF21, THADA, MPP7, NUDT7, BMPR1B, MED13L, GRIA4, SEPTIN8, CPE, CHSY3, ANKRD50, PTGIS, NTMT2, SFMBT2, LDHAL6B, DSCAML1, TTC23L,
MYLK4, RNF4, SAMTOR, GRM4, CEP170, EXO1, ADGRB3, PENK, FIGN, LRP8, HCRTR2, TYRP1, PIK3C2B, CHODL, MED30, MTX2, LINC01101, ZNF33B, CBX8, MACF1, DCC, PTPRB, ATP10A, CDK6, CWC27,
PTOV1, CRYM, FBXL4, FBLN5, GYPA, PIM1, ACSL3, TTC39C, NANOS1, CA8, DGKB, BNIP2, AQP9, LZTS1, DCAF12L2, SPMIP2, CDH6, KCNH1, STAG2, KIF26A, EHD2, AMOT, FBXO15, OLFM1, SIGLEC9,
AADAT, ADGRA1, VCX2, PRMT2IP, MVB12B, SLC24A3, ROBO1, TAFA5, TRIM44, CDH12, WWC1, CPEB1, LRFN2, AMY1C, ENPEP, EYA2, DPP10, TEKT5, SBF2, PHACTR3, ISG20, ADGB, BACH1, PCSK6, KHDRBS2,
SPTBN2, ACAD9, WDR7, DRP2, KLHL4, RTN1, PREX2, CRIM1, FAM241B, SEMA3A, ZBTB20, ARL6IP6, PCDH15, GABRG1, CSNK1A1, SLC9A2, ZKSCAN2, PPP4R3B, ETV3, ARGLU1, FANCF, PPFIBP1, GMNC, CD96, TMEM100,
WASL, SPIN4, PARVA, SRSF1, FUT9, TMEM71, NUDT12, SOHLH1, CFAP263, PDHA2, SNX5, SHROOM3, STK32A, ACO1, CARMIL1, METTL4, MALRD1, NFIA, IMMP2L, TNFSF10, PIK3C3, BFSP2, JRKL, NCKAP5, NAV2,
BANK1, LACRT, PLAT, TGM7, DYRK1A, CHN2, CHRM3, KRTAP11-1, ASPHD2, HAPSTR1, OR2S2, ZMYND11, CHD1L, PPP6R3, INTU, TMEM132B, ADAMTS5, C11orf40, PROM1, GATAD2B, DIAPH3, NXPH2, CTRB2, OLFM4, CAPS2,
FOXP1, ESR1, ARID3B, LINC02693, MC4R, UBXN4, IGDCC4, ZNF366, RYR3, ZMAT4, LINC01588, UFM1, STXBP4, ZNF148, CORO2B, SLC16A9, SSB, RBPJ, ACSL6, TMEM161B, SYNCRIP, ORC4, COXFA4, CALCB, RINT1,
DNAJC6, SERPIND1, MDFI, NDST3, ANKRD7, MTUS2, FAM120AOS, ATPAF2, SNX24, TENM3, RNF152, ATG12, SLC22A24, CENPC, VPS13C, FANCL, GRAMD2B, IL12A, ADGRG5, SPEM1, GNPDA2, FBXL7, ESRRG, PRDX6, FSTL5,
DHX9, MAN1C1, RNF135, WDR17, ZEB1, KLF6, PARD3, NLGN4X, ECM2, FOXG1, PRELID2, MARCHF11, PRPSAP1, GLT1D1, MYH9, MAS1, ZDHHC21, OTOP1, SLC6A2, CNGA1, FGD1, KIF14, RNGTT, PROX1, DENND1A,
GAD2, HECW1, TNIK, TRAPPC8, RASGRP1, PPTC7, DPP9, CCDC82, NUCB1, PKIA, ZNF704, SNTB1, LINGO2, MTSS1, ERG, CDH13, SQOR, CDCA7, PGF, API5, DPYD, DMRT3, NRK, LHFPL4, LEMD3,
CNTN5, SPATA8, NKAIN3, SLC1A3, MTRNR2L13, LYPD6, ZNF770, PSAPL1, TNS3, ZNF121, KLHL13, TNC, SP100, LAMA2, NAALADL2, HIBCH, ADAMTS16, PLD5, TRPS1, ACOXL, ZIC1, WDR27, TERF2IP, AKR1D1, PDGFD,
MIS18BP1, MDGA2, POLM, ZC3H11D, EEPD1, CCDC70, SERPINB8, LINC02911, GPAT4, GOLGA7B, DSEL, DYNC2I2, HMGB3, RTP4, ART3, LRRC4C, PRR16, RABGAP1L, PTF1A, GRK4, PHACTR1, CALM2, LYPLAL1, OR51B6, HGSNAT,
SIM1, CDH1, FCGBP, ARHGEF11, BTBD7, GKN2, BPGM, NBAS, LCLAT1, ADRA1D, ITGA2, OTX1, IRF8, FAM135B, CDH10, TRIML1, DLGAP2, POFUT3, NXN, MYLIP, MTMR6, EHMT2, LINC01098, STX18, RAD51B,
ATP2C2, BCAR3, CASR, TNR, C6orf62, INSYN2A, KCNIP4, ZNF697, DECR1, CABP4, CCDC102B, CNTN1, AJAP1, ST6GAL2, GALR1, ROCK1, MRGPRX1, FSCB, SND1, LAP3, ADCY8, DPPA4, APBA2, TMEM218, NEDD9,
MYL1, EYS, PIEZO2, ARHGAP31, BCLAF1, CYLC2, SYNPO2, CDH2, TBC1D4, ADCYAP1R1, AMER1, BCL11A, FAM9C, CFAP418, CTSL, WDR72, PLXNC1, SPATA17, IKZF1, KCNQ2, ERCC6-PGBD3, EPB41L3, SLC7A11, SH3BGRL2, BCOR,
DELEC1, REEP3, SSBP3, LAMB3, SSH2, INPP5E, TMX1, TOMM20, TM4SF18, XKR4, CNGA4, ABLIM1, IGSF5, AGPAT2, HTR5A, OAT, NMNAT3, WAC, OFCC1, HELT, TEKTL1, VAMP3, WDFY3, DNM3, CKAP4,
GRM7, ACTR3B, RPL7, GPC5, ARHGAP20, VRK2, PPP1R3A, FAAH2, TMEM132D, PTPRC, PSMD7, KRT73, FXR1, PLEKHA8, NTNG2, LRRTM4, DTHD1, AATF, ARHGEF6, CDCP2, SERBP1, TAF1, MGA, BPTF, CD180,
CLIC5, UQCRFS1, PGK2, ANO4, COL5A2, ATP2B1, AGAP1, WRN, ZC3H4, TAFA3, CEP295, SHISAL1, RSL24D1, TMEM123, TMEM254, AHNAK, DACT1, RNASE10, MIR646HG, SLIT2
